L-aspartate biosynthetic process
Caenorhabditis elegans, Gene Ontology annotations

The chemical reactions and pathways resulting in the formation of aspartate, the anion derived from aspartic acid, 2-aminobutanedioic acid.

Identifier: GO:0006532
Synonyms: aspartate anabolism; aspartate biosynthesis; aspartate formation; aspartate synthesis
Parent terms: is a aspartate metabolic process; is a aspartate family amino acid biosynthetic process; is a dicarboxylic acid biosynthetic process
Aspect: biological process
Evidence codes: IBA biological aspect of ancestor

Genes annotated directly (1):
- got-1.2 (Aspartate aminotransferase, cytoplasmic): involved in, IBA
